Organism: Macaca mulatta
Source: Gene Ontology annotations
Aspect: cellular component
Evidence codes: IBA biological aspect of ancestor; IEA electronic annotation

Genes annotated directly (3):
- CDC14A (cell division cycle 14A): located in, IEA
- RAC1 (Rac family small GTPase 1): located in, IEA
- RSPH9 (radial spoke head component 9): located in, IEA

Genes annotated directly: is active in, IBA | located in, IEA (4):
- STRC (stereocilin)
- DCDC2 (doublecortin domain containing 2)
- GRXCR1 (glutaredoxin and cysteine rich domain containing 1)
- KNCN (kinocilin)

Further genes annotated to more specific terms (2):
IFT20, MKKS

GO term: kinocilium
A nonmotile primary cilium that is found at the apical surface of auditory receptor cells. The kinocilium is surrounded by actin-based stereocilia.
Identifier: GO:0060091
Parent terms: is a neuron projection; is a 9+2 non-motile cilium; part of stereocilium bundle; part of organelle
Child terms with annotated genes: kinociliary basal body (3)
